Organism: Candida parapsilosis CDC317
Source: Gene Ontology annotations
Aspect: molecular function
Evidence codes: IEA electronic annotation

Genes annotated directly (1):
- BCY1: enables, IEA

GO term: cAMP-dependent protein kinase regulator activity
Modulation of the activity of the enzyme cAMP-dependent protein kinase.
Identifier: GO:0008603
Synonyms: 3',5' cAMP-dependent protein kinase regulator activity; 3',5'-cAMP-dependent protein kinase regulator activity; adenosine 3',5'-cyclophosphate-dependent protein kinase regulator activity; cyclic AMP-dependent protein kinase regulator activity
Parent terms: is a protein kinase regulator activity
